# sperm plasma membrane

Organism: Bos taurus
Source: Gene Ontology annotations
Aspect: cellular component
Evidence codes: IBA biological aspect of ancestor; IEA electronic annotation; ISS sequence or structural similarity

A plasma membrane that is part of a sperm cell.

Genes annotated directly (3):
- LYZL6 (lysozyme like 6): located in, ISS
- TMEM95 (transmembrane protein 95): located in, IEA
- ABHD2 (abhydrolase domain containing 2, acylglycerol lipase): is active in, IBA

Further genes annotated to more specific terms (10):
- A0A3Q1LHS9
- A0A3Q1LPJ9
- G5E622
- G5E6C5
- LOC101910148 (disintegrin and metalloproteinase domain-containing protein 1a)
- LOC112442047
- LOC112442048
- LOC112445787 (disintegrin and metalloproteinase domain-containing protein 1a-like)
- LOC112447767 (disintegrin and metalloproteinase domain-containing protein 20-like)
- RHO (rhodopsin)

Identifier: GO:0097524
Parent terms: is a plasma membrane
Child terms with annotated genes: sperm head plasma membrane (10)
